MP:0010087 increased circulating fructosamine level
Mus musculus, Enrichr library MGI Mammalian Phenotype 2017

Set type: genes associated with a phenotype

Genes (10):
Plekhg1, Galnt18, Adpgk, Fam53b, Sirt4, Akap9, Pex3, Cyb561, Lepr, Rab5c
